histone deubiquitinase activity
Caenorhabditis elegans, Gene Ontology annotations

A deubiquitinase that cleaves ubiquitin from a histone protein to which it is conjugated.

Identifier: GO:0140934
Parent terms: is a deubiquitinase activity; is a histone modifying activity
Aspect: molecular function
Evidence codes: IEA electronic annotation

Genes annotated directly (1):
- Y55F3AM.9 (Ubiquitin carboxyl-terminal hydrolase): enables, IEA
